Organism: Danio rerio
Source: Gene Ontology annotations
Aspect: biological process
Evidence codes: IEA electronic annotation; IGI genetic interaction; IMP mutant phenotype

Genes annotated directly (6):
- cdx4 (caudal type homeobox 4): acts upstream of or within, IGI with ZFIN:ZDB-MRPHLNO-050509-3, ZFIN:ZDB-MRPHLNO-050509-7 PMID:17079270
- hdac1 (histone deacetylase 1): acts upstream of or within, IMP PMID:14975724
- tcf7 (transcription factor 7): involved in, IEA
- tcf7l1a (transcription factor 7 like 1a): acts upstream of or within, IMP PMID:17215296 | involved in, IEA
- tcf7l1b (transcription factor 7 like 1b): acts upstream of or within, IMP PMID:17215296 | involved in, IEA
- tcf7l2 (transcription factor 7 like 2): involved in, IEA

Further genes annotated to more specific terms (31):
wls en2a rarab nr6a1a wnt5b myh10 en2b grhl3 otx2a cnpy1 cdh2 wnt10b slc7a6os cdc42se1 prmt8b shha her11 nin sfpq nr6a1b rnf152 cyp26a1 fgf8b foxl2b myh9b
pou5f3 otx2b apc lmx1bb wnt1 fgf8a

GO term: rostrocaudal neural tube patterning
The process in which the neural tube is divided into specific regions along the rostrocaudal axis.
Identifier: GO:0021903
Parent terms: is a anterior/posterior pattern specification; part of neural tube patterning
Child terms with annotated genes: hindbrain-spinal cord boundary formation (1); zona limitans intrathalamica formation (1); midbrain-hindbrain boundary development (31)
